Organism: Homo sapiens
Source: Harmonizome dataset HMDB Metabolites of Enzymes
Set type: metabolite
Association: protein-metabolite associations by manual literature curation
Measurement: association by literature curation

Genes (34):
SLC27A1 LPL PNLIPRP2 CETP APOE CEL APOC3 LIPC LIPF MOGAT3 DGAT2 LIPG PNPLA4 CPT1B DGAT1 LIPE MOGAT1 PLB1 CPT2 CES1 APOB APOA4 APOA5 APOA1 CPT1A
PNPLA3 MGLL CD36 PNLIPRP1 MOGAT2 P4HB LIPA MTTP PNLIP

Set: TG(20:1(11Z)/18:4(6Z,9Z,12Z,15Z)/18:4(6Z,9Z,12Z,15Z))
Link: http://www.hmdb.ca/metabolites/HMDB50769
